Organism: Mus musculus
Source: miEAA, GO Annotations mature

microRNAs (2):
- mmu-miR-106b-5p
- mmu-miR-93-5p

microRNA set: regulation of release of sequestered calcium ion into cytosol by sarcoplasmic reticulum (GO:0010880)
